# abnormal response to tactile stimuli

Organism: Mus musculus
Source: Mouse Genome Informatics, Mammalian Phenotype annotations of single-gene genotypes

anomaly in the reflex action normally induced by touch or pain

Genes whose perturbation gives this phenotype (22):
- L1cam (L1 cell adhesion molecule): L1cam<tm1Mtei>/Y PMID:9354804
- Nos2 (nitric oxide synthase 2, inducible): Nos2<tm1Mrl>/Nos2<tm1Mrl> PMID:11379816
- Trpv4 (transient receptor potential cation channel, subfamily V, member 4): Trpv4<tm1Msz>/Trpv4<tm1Msz> PMID:12692122
- Rnf7 (ring finger protein 7): Rnf7<tm1a(EUCOMM)Wtsi>/Rnf7<+>
- Tcf7 (transcription factor 7, T cell specific): Tcf7<tm1a(EUCOMM)Wtsi>/Tcf7<tm1a(EUCOMM)Wtsi>
- Pdyn (prodynorphin): Pdyn<tm1Ute>/Pdyn<tm1Ute> PMID:11222667
- Clk1 (CDC-like kinase 1): Clk1<tm1a(EUCOMM)Wtsi>/Clk1<tm1a(EUCOMM)Wtsi>
- B9d1 (B9 protein domain 1): B9d1<tm1a(EUCOMM)Wtsi>/B9d1<+>
- Wrnip1 (Werner helicase interacting protein 1): Wrnip1<tm1a(EUCOMM)Wtsi>/Wrnip1<tm1a(EUCOMM)Wtsi>
- Tmem160 (transmembrane protein 160): Tmem160<em1.1Bros>/Tmem160<em1.1Bros> PMID:34936870
- Fgf11 (fibroblast growth factor 11): Fgf11<tm1a(EUCOMM)Wtsi>/Fgf11<tm1a(EUCOMM)Wtsi>
- Elmod1 (ELMO/CED-12 domain containing 1): Elmod1<tm1a(EUCOMM)Hmgu>/Elmod1<tm1a(EUCOMM)Hmgu>
- Dst (dystonin): Dst<dt-J>/Dst<dt-J> PMID:16087202
- Fam110b (family with sequence similarity 110, member B): Fam110b<tm1a(EUCOMM)Wtsi>/Fam110b<+>
- Abcd4 (ATP-binding cassette, sub-family D member 4): Abcd4<tm1a(EUCOMM)Hmgu>/Abcd4<tm1a(EUCOMM)Hmgu>
- Xylb (xylulokinase homolog (H. influenzae)): Xylb<tm1a(EUCOMM)Hmgu>/Xylb<tm1a(EUCOMM)Hmgu>
- Kdm8 (lysine (K)-specific demethylase 8): Kdm8<tm1a(EUCOMM)Wtsi>/Kdm8<+>
- Arhgef4 (Rho guanine nucleotide exchange factor 4): Arhgef4<tm1a(KOMP)Wtsi>/Arhgef4<tm1a(KOMP)Wtsi>
- Tmem68 (transmembrane protein 68): Tmem68<tm1a(EUCOMM)Wtsi>/Tmem68<tm1a(EUCOMM)Wtsi>
- Slc38a10 (solute carrier family 38, member 10): Slc38a10<tm2a(EUCOMM)Wtsi>/Slc38a10<tm2a(EUCOMM)Wtsi>
- Kcnip3 (Kv channel interacting protein 3, calsenilin): Kcnip3<tm1Bux>/Kcnip3<tm1Bux> PMID:14534243
- Aldh2 (aldehyde dehydrogenase 2, mitochondrial): Aldh2<tm1a(EUCOMM)Wtsi>/Aldh2<tm1a(EUCOMM)Wtsi>

Further genes annotated to more specific terms (128):
- Pitx3 (paired-like homeodomain transcription factor 3)
- Myt1l (myelin transcription factor 1-like)
- Tmem132e (transmembrane protein 132E)
- Bambi (BMP and activin membrane-bound inhibitor)
- Erbb3 (erb-b2 receptor tyrosine kinase 3)
- Slc17a7 (solute carrier family 17 (sodium-dependent inorganic phosphate cotransporter), member 7)
- Xpot (exportin, tRNA (nuclear export receptor for tRNAs))
- Dbn1 (drebrin 1)
- Klf7 (Kruppel-like transcription factor 7 (ubiquitous))
- Bcl7a (B cell CLL/lymphoma 7A)
- Bbox1 (gamma-butyrobetaine hydroxylase 1)
- Arhgap33 (Rho GTPase activating protein 33)
- Tsc1 (TSC complex subunit 1)
- Ckap4 (cytoskeleton-associated protein 4)
- Cox5b (cytochrome c oxidase subunit 5B)
- Flnc (filamin C, gamma)
- Sod1 (superoxide dismutase 1, soluble)
- Smn1 (survival motor neuron 1)
- Mrgprd (MAS-related GPR, member D)
- Trpa1 (transient receptor potential cation channel, subfamily A, member 1)
- Bicdl1 (BICD family like cargo adaptor 1)
- Ryr1 (ryanodine receptor 1, skeletal muscle)
- Grm7 (glutamate receptor, metabotropic 7)
- Ptprg (protein tyrosine phosphatase receptor type G)
- Trib1 (tribbles pseudokinase 1)
- Stmn2 (stathmin-like 2)
- Drgx (dorsal root ganglia homeobox)
- Axin2 (axin 2)
- Dlg2 (discs large MAGUK scaffold protein 2)
- Gena200
- Kcnd2 (potassium voltage-gated channel, Shal-related family, member 2)
- Serpina3n (serine (or cysteine) peptidase inhibitor, clade A, member 3N)
- Gyg1 (glycogenin 1)
- Patl1 (protein associated with topoisomerase II homolog 1 (yeast))
- Vps37d (vacuolar protein sorting 37D)
- Tlr4 (toll-like receptor 4)
- Eps15l1 (EGFR pathway substrate 15-like 1)
- Tfeb (transcription factor EB)
- Cd274 (CD274 antigen)
- Ctdspl2 (CTD small phosphatase like 2)
- Lpcat2 (lysophosphatidylcholine acyltransferase 2)
- Kif5a (kinesin family member 5A)
- Slc7a7 (solute carrier family 7 (cationic amino acid transporter, y+ system), member 7)
- Tacr1 (tachykinin receptor 1)
- Gramd1b (GRAM domain containing 1B)
- Cdk5 (cyclin dependent kinase 5)
- Spp1 (secreted phosphoprotein 1)
- Esr1 (estrogen receptor 1 (alpha))
- Tmem87a (transmembrane protein 87A)
- Pcsk2 (proprotein convertase subtilisin/kexin type 2)
- Ublcp1 (ubiquitin-like domain containing CTD phosphatase 1)
- Gena214
- Vps4a (vacuolar protein sorting 4A)
- Memo1 (mediator of cell motility 1)
- Sox10 (SRY (sex determining region Y)-box 10)
- Cfap276 (cilia and flagella associated protein 276)
- sps (spontaneous seizure)
- Gabbr2 (gamma-aminobutyric acid type B receptor subunit 2)
- Gabbr1 (gamma-aminobutyric acid type B receptor subunit 1)
- Hoxb13 (homeobox B13)
- Myog (myogenin)
- Ntrk1 (neurotrophic tyrosine kinase, receptor, type 1)
- Cacna1s (calcium channel, voltage-dependent, L type, alpha 1S subunit)
- Rab18 (RAB18, member RAS oncogene family)
- Erbin (Erbb2 interacting protein)
- Adcy1 (adenylate cyclase 1)
- Fmc1 (formation of mitochondrial complex V assembly factor 1)
- Cacna1b (calcium channel, voltage-dependent, N type, alpha 1B subunit)
- Slc5a7 (solute carrier family 5 (choline transporter), member 7)
- Zfp148 (zinc finger protein 148)
- Cpe (carboxypeptidase E)
- Kif1b (kinesin family member 1B)
- Musk (muscle, skeletal, receptor tyrosine kinase)
- Foxj3 (forkhead box J3)
- Edem3 (ER degradation enhancer, mannosidase alpha-like 3)
- Nbea (neurobeachin)
- Nrg1 (neuregulin 1)
- Smarcad1 (SNF2 related chromatin remodeling ATPase with DExD box 1)
- Psen1 (presenilin 1)
- Snap25 (synaptosomal-associated protein 25)
- Madd (MAP-kinase activating death domain)
- Npas3 (neuronal PAS domain protein 3)
- Cacna1a (calcium channel, voltage-dependent, P/Q type, alpha 1A subunit)
- Nxn (nucleoredoxin)
- Tmem132a (transmembrane protein 132A)
- Atp1a2 (ATPase, Na+/K+ transporting, alpha 2 polypeptide)
- Cckbr (cholecystokinin B receptor)
- Ndufs4 (NADH:ubiquinone oxidoreductase core subunit S4)
- Stac3 (SH3 and cysteine rich domain 3)
- Kmt2d (lysine (K)-specific methyltransferase 2D)
- Orai1 (ORAI calcium release-activated calcium modulator 1)
- Hmga1 (high mobility group AT-hook 1)
- Slc12a5 (solute carrier family 12, member 5)
- Usf3 (upstream transcription factor family member 3)
- Exoc6 (exocyst complex component 6)
- Rnf38 (ring finger protein 38)
- Ccnt2 (cyclin T2)
- Smdt1 (single-pass membrane protein with aspartate rich tail 1)
- Lpar5 (lysophosphatidic acid receptor 5)
- Slc6a9 (solute carrier family 6 (neurotransmitter transporter, glycine), member 9)
- Fbxl16 (F-box and leucine-rich repeat protein 16)
- Tlr2 (toll-like receptor 2)
- Acat2 (acetyl-Coenzyme A acetyltransferase 2)
- Shank3 (SH3 and multiple ankyrin repeat domains 3)
- Tshz3 (teashirt zinc finger family member 3)
- Ap4e1 (adaptor-related protein complex AP-4, epsilon 1)
- Pptc7 (PTC7 protein phosphatase homolog)
- Map1b (microtubule-associated protein 1B)
- Stoml3 (stomatin (Epb7.2)-like 3)
- Bbs2 (Bardet-Biedl syndrome 2)
- Asic3 (acid-sensing ion channel 3)
- Mapk6 (mitogen-activated protein kinase 6)
- Tmem17 (transmembrane protein 17)
- Gabrr1 (gamma-aminobutyric acid type A receptor subunit rho 1)
- Hdac2 (histone deacetylase 2)
- Prokr1 (prokineticin receptor 1)
- Abca1 (ATP-binding cassette, sub-family A member 1)
- Nr1d1 (nuclear receptor subfamily 1, group D, member 1)
- Kif1a (kinesin family member 1A)
- Fgf3 (fibroblast growth factor 3)
- Prx (periaxin)
- Phgdh (3-phosphoglycerate dehydrogenase)
- Esr2 (estrogen receptor 2 (beta))
- Fam13b (family with sequence similarity 13, member B)
- Clp1 (CLP1, cleavage and polyadenylation factor I subunit)
- Fmnl3 (formin-like 3)
- Bbs4 (Bardet-Biedl syndrome 4)
- Mgll (monoglyceride lipase)

Identifier: MP:0005316
Synonyms: abnormal tactile reflex
Parent terms: is a abnormal touch/nociception; is a abnormal spinal reflex
Child terms with annotated genes: unresponsive to tactile stimuli (73); hyperresponsive to tactile stimuli (13); hyporesponsive to tactile stimuli (47)
